protein adenylylation
Arabidopsis thaliana, Gene Ontology annotations

The addition of an adenylyl group (adenosine 5'-monophosphate; AMP) to a protein amino acid.

Identifier: GO:0018117
Synonyms: protein adenylation; protein amino acid adenylylation; protein AMPylation
Parent terms: is a protein nucleotidylation
Aspect: biological process
Evidence codes: IDA direct assay

Genes annotated directly (1):
- JAR1 (Auxin-responsive GH3 family protein): involved in, IDA PMID:28223489
